Distal lower limb amyotrophy
Homo sapiens, Human Phenotype Ontology gene annotations

Muscular atrophy of distal leg muscles.

Identifier: HP:0008944
Synonyms: Lower leg amyotrophy; Lower limb degeneration; Muscle atrophy, lower limb, distal
Parent terms: is a Distal amyotrophy; is a Lower limb amyotrophy
Child terms with annotated genes: Tibialis anterior muscle atrophy (5)

Genes with this phenotype in their diseases (65):
- AARS1 (alanyl-tRNA synthetase 1): Charcot-Marie-Tooth disease axonal type 2N (OMIM:613287, 4/7)
- ABCD3 (ATP binding cassette subfamily D member 3): Oculopharyngodistal myopathy (ORPHA:98897, frequent)
- ADSS1 (adenylosuccinate synthase 1): Adenylosuccinate synthetase-like 1-related distal myopathy (ORPHA:482601, frequent)
- AIFM1 (apoptosis inducing factor mitochondria associated 1): Charcot-Marie-Tooth disease X-linked recessive 4 (OMIM:310490)
- ALS2 (alsin Rho guanine nucleotide exchange factor ALS2): amyotrophic lateral sclerosis type 2, juvenile (OMIM:205100, 1/3)
- ARHGAP19 (Rho GTPase activating protein 19): Charcot-Marie-Tooth disease type 2KK (OMIM:621466, 16/17)
- ATL1 (atlastin GTPase 1): Autosomal dominant spastic paraplegia type 3 (ORPHA:100984, frequent); neuropathy, hereditary sensory, type 1D (OMIM:613708); hereditary spastic paraplegia 3A (OMIM:182600)
- ATXN3 (ataxin 3): Machado-Joseph disease type 3 (ORPHA:276244, very frequent); Machado-Joseph disease type 2 (ORPHA:276241, occasional); Machado-Joseph disease type 1 (ORPHA:276238, occasional)
- B4GALNT1 (beta-1,4-N-acetyl-galactosaminyltransferase 1): hereditary spastic paraplegia 26 (OMIM:609195, 11/18)
- BAG3 (BAG cochaperone 3): Charcot-Marie-Tooth disease axonal type 2JJ (OMIM:621095, 2/2); autosomal dominant distal hereditary motor neuronopathy 15 (OMIM:621094, 7/8)
- BICD2 (BICD cargo adaptor 2): BICD2-related autosomal dominant childhood-onset proximal spinal muscular atrophy (ORPHA:363454, frequent)
- BSCL2 (BSCL2 lipid droplet biogenesis associated, seipin): neuronopathy, distal hereditary motor, type 5C (OMIM:619112)
- CADM3 (cell adhesion molecule 3): Charcot-Marie-Tooth disease, axonal, type 2FF (OMIM:619519, 1/4)
- COL6A1 (collagen type VI alpha 1 chain): Bethlem myopathy 1A (OMIM:158810, 1/1)
- COX18 (cytochrome c oxidase assembly factor COX18): Charcot-Marie-tooth disease axonal type 2MM (OMIM:621488, 8/8)
- CPT1C (carnitine palmitoyltransferase 1C): Autosomal dominant spastic paraplegia type 73 (ORPHA:444099, frequent)
- CUL4B (cullin 4B): intellectual developmental disorder, X-linked, syndromic, Cabezas type (OMIM:300354, 7/12)
- DARS2 (aspartyl-tRNA synthetase 2, mitochondrial): Charcot-Marie-tooth disease axonal type 2LL (OMIM:621485, 2/2)
- DNAJB2 (DnaJ heat shock protein family (Hsp40) member B2): neuronopathy, distal hereditary motor, autosomal recessive 5 (OMIM:614881, 3/3)
- DYSF (dysferlin): Miyoshi myopathy (ORPHA:45448, frequent)
- FBLN5 (fibulin 5): Charcot-Marie-Tooth disease, demyelinating, IIA 1H (OMIM:619764, 11/15)
- FGD4 (FYVE, RhoGEF and PH domain containing 4): Charcot-Marie-Tooth disease type 4H (OMIM:609311)
- FLNC (filamin C): distal myopathy with posterior leg and anterior hand involvement (OMIM:614065)
- FLRT1 (fibronectin leucine rich transmembrane protein 1): Spastic paraplegia-optic atrophy-neuropathy syndrome (ORPHA:320406, frequent)
- GIPC1 (GIPC PDZ domain containing family member 1): Oculopharyngodistal myopathy (ORPHA:98897, frequent)
- GJB1 (gap junction protein beta 1): X-linked Charcot-Marie-Tooth disease type 1 (ORPHA:101075, very frequent); Charcot-Marie-Tooth disease X-linked dominant 1 (OMIM:302800, 4/8); X-linked progressive cerebellar ataxia (ORPHA:1175, frequent)
- GNB4 (G protein subunit beta 4): Charcot-Marie-Tooth disease dominant intermediate F (OMIM:615185, 7/7)
- HINT1 (histidine triad nucleotide binding protein 1): Autosomal recessive axonal neuropathy with neuromyotonia (ORPHA:324442, occasional)
- HK1 (hexokinase 1): Charcot-Marie-Tooth disease type 4G (OMIM:605285, 21/21)
- HSPB1 (heat shock protein family B (small) member 1): Charcot-Marie-Tooth disease axonal type 2F (OMIM:606595, 7/7); Autosomal dominant Charcot-Marie-Tooth disease type 2F (ORPHA:99940, very frequent)
- HSPB3 (heat shock protein family B (small) member 3): neuronopathy, distal hereditary motor, type 2C (OMIM:613376, 1/2)
- INF2 (inverted formin 2): Charcot-Marie-Tooth disease dominant intermediate E (OMIM:614455, 12/12)
- KDM5C (lysine demethylase 5C): intellectual developmental disorder, X-linked, syndromic, Claes-Jensen type (OMIM:300534)
- KIF5A (kinesin family member 5A): Autosomal dominant spastic paraplegia type 10 (ORPHA:100991, very frequent)
- KLC2 (kinesin light chain 2): Spastic paraplegia-optic atrophy-neuropathy syndrome (ORPHA:320406, frequent)
- KRT14 (keratin 14): Autosomal dominant generalized epidermolysis bullosa simplex, severe form (ORPHA:79396, occasional)
- KRT5 (keratin 5): Autosomal dominant generalized epidermolysis bullosa simplex, severe form (ORPHA:79396, occasional)
- LMNA (lamin A/C): Emery-Dreifuss muscular dystrophy 2, autosomal dominant (OMIM:181350)
- LRP12 (LDL receptor related protein 12): Oculopharyngodistal myopathy (ORPHA:98897, frequent)
- MAG (myelin associated glycoprotein): hereditary spastic paraplegia 75 (OMIM:616680, 3/3); Autosomal recessive spastic paraplegia type 75 (ORPHA:459056, very frequent)
- MFN2 (mitofusin 2): Autosomal dominant Charcot-Marie-Tooth disease type 2A2 (ORPHA:99947, occasional)
- MME (membrane metalloendopeptidase): Charcot-Marie-Tooth disease axonal type 2T (OMIM:617017, 10/10)
- MORC2 (MORC family CW-type zinc finger 2): Autosomal dominant Charcot-Marie-Tooth disease type 2Z (ORPHA:466768, very frequent)
- MPV17 (mitochondrial inner membrane protein MPV17): mitochondrial DNA depletion syndrome 6 (hepatocerebral type) (OMIM:256810, 5/5)
- MT-TE (mitochondrially encoded tRNA glutamic acid): Myopathy and diabetes mellitus (ORPHA:2596, occasional)
- MUSK (muscle associated receptor tyrosine kinase): congenital myasthenic syndrome 9 (OMIM:616325, 1/1)
- NEFL (neurofilament light chain): Charcot-Marie-Tooth disease type 1F (ORPHA:101085, frequent)
- NOTCH2NLC (notch 2 N-terminal like C): Oculopharyngodistal myopathy (ORPHA:98897, frequent)
- NUTM2B-AS1 (NUTM2B antisense RNA 1): Oculopharyngodistal myopathy (ORPHA:98897, frequent)
- PDK3 (pyruvate dehydrogenase kinase 3): Charcot-Marie-Tooth disease X-linked dominant 6 (OMIM:300905, 4/8); X-linked Charcot-Marie-Tooth disease type 6 (ORPHA:352675, very frequent)
- PMP22 (peripheral myelin protein 22): Charcot-Marie-Tooth disease type 1E (ORPHA:90658, frequent)
- PTRHD1 (peptidyl-tRNA hydrolase domain containing 1): neurodevelopmental disorder with early-onset parkinsonism and behavioral abnormalities (OMIM:620747, 2/2)
- RAB7A (RAB7A, member RAS oncogene family): Charcot-Marie-Tooth disease type 2B (OMIM:600882, 1/1)
- RILPL1 (Rab interacting lysosomal protein like 1): Oculopharyngodistal myopathy (ORPHA:98897, frequent)
- RTN2 (reticulon 2): neuronopathy, distal hereditary motor, autosomal recessive 11, with spasticity (OMIM:620854, 13/13)
- SCO2 (synthesis of cytochrome C oxidase 2): cardioencephalomyopathy, fatal infantile, due to cytochrome c oxidase deficiency 1 (OMIM:604377, 3/4)
- SLC12A6 (solute carrier family 12 member 6): Charcot-Marie-Tooth disease, axonal, IIa 2II (OMIM:620068, 3/3)
- SPG11 (SPG11 vesicle trafficking associated, spatacsin): Charcot-Marie-Tooth disease axonal type 2X (OMIM:616668, 20/29)
- SPTAN1 (spectrin alpha, non-erythrocytic 1): neuronopathy, distal hereditary motor, autosomal dominant 11 (OMIM:620528, 8/8)
- TCAP (titin-cap): autosomal recessive limb-girdle muscular dystrophy type 2G (OMIM:601954)
- TFG (trafficking from ER to golgi regulator): Autosomal recessive spastic paraplegia type 57 (ORPHA:431329, very frequent)
- TPM3 (tropomyosin 3): congenital myopathy 4B, autosomal recessive (OMIM:609284)
- TRPV4 (transient receptor potential cation channel subfamily V member 4): autosomal dominant distal hereditary motor neuronopathy 8 (OMIM:600175, 20/20); Charcot-Marie-Tooth disease axonal type 2C (OMIM:606071, 39/42)
- WARS1 (tryptophanyl-tRNA synthetase 1): neuronopathy, distal hereditary motor, type 9 (OMIM:617721, 7/7)
- YY1 (YY1 transcription factor): Gabriele-de Vries syndrome (ORPHA:506358, occasional)

Further genes annotated to more specific terms (4):
- TTN (titin)
- MYH7 (myosin heavy chain 7)
- MTRFR (mitochondrial translation release factor in rescue)
- RYR1 (ryanodine receptor 1)
